microRNA set: negative regulation of T-helper 2 cell cytokine production (GO:2000552)
Species: Homo sapiens
Database: miEAA, GO Annotations indirect mature

microRNAs (14):
hsa-let-7b-5p, hsa-miR-145-5p, hsa-miR-26a-5p, hsa-miR-29b-3p, hsa-miR-34a-5p, hsa-miR-3606-3p, hsa-miR-4282, hsa-miR-4698, hsa-miR-513a-3p, hsa-miR-513c-3p, hsa-miR-548c-3p, hsa-miR-607, hsa-miR-6080, hsa-miR-8063
